# clathrin coat of trans-Golgi network vesicle

Organism: Homo sapiens
Source: miEAA, miRPathDB GO Cellular component mature

microRNAs (1):
- hsa-miR-155-5p
